Disease: Recurrent Endometrial Cancer
Species: Homo sapiens
Database: DisGeNET, all sources
UMLS: C0278802
Class: Neoplastic Process

Score below 0.1, mostly text-mined (24):
- PIK3CA (phosphatidylinositol-4,5-bisphosphate 3-kinase catalytic subunit alpha)
- AKT1 (AKT serine/threonine kinase 1)
- PGR (progesterone receptor)
- PIK3CB (phosphatidylinositol-4,5-bisphosphate 3-kinase catalytic subunit beta)
- PIK3CD (phosphatidylinositol-4,5-bisphosphate 3-kinase catalytic subunit delta)
- PIK3CG (phosphatidylinositol-4,5-bisphosphate 3-kinase catalytic subunit gamma)
- TP53 (tumor protein p53)
- BMI1 (BMI1 proto-oncogene, polycomb ring finger)
- CA9 (carbonic anhydrase 9)
- CTLA4 (cytotoxic T-lymphocyte associated protein 4)
- CTNNB1 (catenin beta 1)
- EGFR (epidermal growth factor receptor)
- ERBB2 (erb-b2 receptor tyrosine kinase 2)
- FGFR2 (fibroblast growth factor receptor 2)
- HIF1A (hypoxia inducible factor 1 subunit alpha)
- EPCAM (epithelial cell adhesion molecule)
- ABCB1 (ATP binding cassette subfamily B member 1)
- POLE (DNA polymerase epsilon, catalytic subunit)
- RASSF1 (Ras association domain family member 1)
- TBC1D9 (TBC1 domain family member 9)
- FOXP3 (forkhead box P3)
- CHPT1 (choline phosphotransferase 1)
- DHDDS (dehydrodolichyl diphosphate synthase subunit)
- CD24 (CD24 molecule)
